GO term: calmodulin-dependent protein phosphatase activity
Species: Danio rerio
Database: Gene Ontology annotations
Description: Catalysis of the reaction: protein serine/threonine phosphate + H2O = protein serine/threonine + phosphate, dependent on the presence of calcium-bound calmodulin.
Identifier: GO:0033192
Synonyms: calcium- and calmodulin-dependent protein phosphatase activity; calcium/calmodulin-dependent protein phosphatase activity
Parent terms: is a calcium-dependent protein serine/threonine phosphatase activity
Aspect: molecular function
Evidence codes: IBA biological aspect of ancestor; IEA electronic annotation

Genes annotated directly: enables, IEA; IBA (4):
- ppp3ca (protein phosphatase 3, catalytic subunit, alpha isozyme)
- ppp3cb (protein phosphatase 3, catalytic subunit, beta isozyme)
- ppp3ccb (protein phosphatase 3, catalytic subunit, gamma isozyme, b)
- ppp3cca (protein phosphatase 3, catalytic subunit, gamma isozyme, a)
